# ZSCAN22 (zinc finger and SCAN domain containing 22)

Organism: Homo sapiens
Source: TransmiR v3, ChIP-seq

Level 1: binding at a predicted promoter (22):
hsa-mir-4692 hsa-mir-7-3 hsa-let-7e hsa-mir-5707 hsa-mir-6819 hsa-mir-99b hsa-mir-595 hsa-mir-624 hsa-mir-759 hsa-mir-8085 hsa-mir-3187 hsa-mir-6793 hsa-mir-12136 hsa-mir-6800 hsa-mir-3666 hsa-mir-4748 hsa-mir-6861 hsa-mir-6807 hsa-mir-153-2 hsa-mir-4793 hsa-mir-125a hsa-mir-638

Level 2: binding at a promoter supported by high-throughput data (4):
- hsa-mir-7113
- hsa-mir-101-2
- hsa-mir-4691
- hsa-mir-4651
